Organism: Homo sapiens
Source: miEAA, NPInter mature

microRNAs (18):
- hsa-miR-106a-3p
- hsa-miR-106b-3p
- hsa-miR-140-3p
- hsa-miR-145-3p
- hsa-miR-199a-5p
- hsa-miR-199b-5p
- hsa-miR-20b-3p
- hsa-miR-219a-5p
- hsa-miR-382-5p
- hsa-miR-4782-5p
- hsa-miR-485-3p
- hsa-miR-5195-3p
- hsa-miR-519d-3p
- hsa-miR-526b-3p
- hsa-miR-6884-5p
- hsa-miR-760
- hsa-miR-876-5p
- hsa-miR-93-3p

microRNA set: AC006129.2
